Organism: Homo sapiens
Source: Enrichr library TISSUES Curated 2025 (part 2 of 2)
Set type: genes or proteins expressed in a tissue or cell type
Resource: https://tissues.jensenlab.org/Search

Genes, continued:
MED21, MED8, MEF2D, MEIOC, MELTF, MEN1, MEPCE, MESD, METAP1, METAP2, METTL1, METTL13, METTL14, METTL22, METTL3, METTL8, MFAP1, MFAP4, MFAP5, MFF, MFN1, MGAT4A, MGAT5, MGLL, MGMT,
MGST1, MGST2, MGST3, MIA3, MIB1, MIB2, MICAL2, MICAL3, MICALL1, MICALL2, MIDEAS, MIER1, MIGA1, MIMS2, MINDY1, MINK1, MIPEP, MIURF, MKRN2, MLEC, MLF2, MLH1, MLXIPL, MMAA, MMAB,
MMACHC, MMP12, MMP15, MMP19, MMRN1, MMUT, MNAT1, MNMIP1, MOCOS, MOCS2, MOGAT1, MOGS, MON1A, MON2, MORC2, MOV10, MPC1, MPG, MPHOSPH10, MPHOSPH6, MPHOSPH8, MPND, MPO, MPRIP, MPST,
MPV17, MPZ, MPZL2, MRC1, MRC2, MRE11, MRGBP, MRGPRD, MRI1, MRM3, MRPL35, MRPL44, MRPL52, MRPS27, MRPS31, MRPS34, MRPS9, MRTFA, MRTFB, MS4A6A, MS4A6E, MSL1, MSL3, MSMO1, MSN,
MSR1, MSRA, MSRB2, MSTO1, MT1A, MT1E, MT1F, MT1G, MT1H, MT1X, MT2A, MTA1, MTA2, MTARC2, MTCH2, MTDH, MTFP1, MTFR1, MTFR1L, MTHFD1, MTHFD2, MTHFR, MTIF2, MTMR1, MTMR10,
MTMR12, MTMR14, MTMR3, MTMR4, MTMR6, MTMR9, MTOR, MTR, MTRES1, MTRR, MTSS2, MTTP, MTUS1, MUSK, MVD, MVP, MYB, MYCBP2, MYCT1, MYEF2, MYH10, MYH11, MYH14, MYH9, MYL1,
MYL12A, MYL12B, MYL6, MYLK, MYO18A, MYO1B, MYO1E, MYO6, MYO7A, MYO9A, MYO9B, MYORG, MYOT, MYRIP, MYSM1, MYT1, N4BP1, N4BP2L2, NAA10, NAA30, NAA38, NAAA, NAALADL2, NAB1, NAB2,
NACA, NADK, NADK2, NAGA, NAGK, NAGLU, NAGS, NAIF1, NAIP, NAMPT, NANOS2, NANOS3, NANS, NAP1L1, NAP1L4, NAPG, NAPRT, NAPSA, NARS1, NARS2, NASP, NAT8, NAV1, NAV2, NAXD,
NAXE, NBAS, NCAM1, NCAPG, NCBP1, NCBP3, NCEH1, NCK1, NCKAP1L, NCKIPSD, NCOA2, NCOA3, NCOA5, NCOA6, NCOA7, NCOR1, NCOR2, NCSTN, NDE1, NDRG1, NDRG2, NDRG3, NDUFA1, NDUFA10, NDUFA12,
NDUFA2, NDUFA3, NDUFA5, NDUFA7, NDUFA8, NDUFA9, NDUFAB1, NDUFAF1, NDUFAF3, NDUFAF7, NDUFB10, NDUFB11, NDUFB5, NDUFB9, NDUFS1, NDUFS2, NDUFS3, NDUFS5, NDUFS6, NDUFS8, NDUFV1, NDUFV2, NDUFV3, NECAB3, NECAP2,
NECTIN1, NECTIN2, NEDD4L, NEFH, NEIL2, NEK1, NEK10, NEK3, NEK9, NELFA, NELFB, NELFE, NEMF, NEMP1, NENF, NEO1, NES, NEURL1B, NEXN, NF1, NFAT5, NFATC2, NFATC2IP, NFIA, NFIB,
NFIL3, NFIX, NFKB1, NFKB2, NFKBIB, NFRKB, NFU1, NFYA, NGEF, NGFR, NHERF1, NHERF2, NHLRC2, NHP2, NHSL1, NHSL3, NIBAN1, NIBAN2, NID1, NID2, NIF3L1, NIPBL, NIPSNAP1, NIPSNAP3A, NIT1,
NIT2, NKTR, NLN, NMD3, NME6, NMNAT1, NMRK1, NMRK2, NMT1, NMT2, NNMT, NNT, NOB1, NOC2L, NOL3, NOL8, NOLC1, NOMO1, NONO, NOP14, NOP56, NOP58, NOS1AP, NOSIP, NOTCH2NLB,
NPC1, NPC1L1, NPC2, NPEPPS, NPLOC4, NPM1, NPPC, NPRL3, NPTN, NPY, NQO1, NQO2, NR1D1, NR1H3, NR1I2, NR1I3, NR2F2, NR2F6, NR3C1, NR5A2, NRCAM, NRDC, NRG4, NRIP1, NRP1,
NSDHL, NSF, NSFL1C, NSMCE3, NSRP1, NSUN2, NT5C3B, NT5E, NTHL1, NTN1, NUB1, NUCB1, NUCB2, NUCKS1, NUDC, NUDCD2, NUDT16, NUDT2, NUDT21, NUDT6, NUFIP1, NUFIP2, NUMA1, NUMB, NUP107,
NUP133, NUP153, NUP155, NUP160, NUP188, NUP205, NUP210, NUP214, NUP35, NUP50, NUP58, NUP62, NUP85, NUP88, NUP93, NUP98, NUSAP1, NXN, OAS1, OAS2, OAT, OCIAD1, OCIAD2, OCLN, ODF2,
ODR4, OFD1, OGDH, OGDHL, OGFR, OGN, OGT, OIT3, OLA1, OLFML1, OMA1, OPA3, OPLAH, OPTN, ORAI1, ORC3, ORM1, ORM2, OS9, OSBP, OSBPL11, OSBPL2, OSBPL3, OSBPL5, OSBPL6,
OSBPL8, OSBPL9, OSGIN1, OSTF1, OSTM1, OTC, OTUB1, OTUD4, OTUD5, OTUD7B, OVCA2, OXR1, OXSR1, P2RX4, P2RX7, P3H1, P4HA1, P4HB, PA2G4, PABIR1, PABPC4, PABPN1, PACS1, PACS2, PACSIN2,
PACSIN3, PAFAH1B1, PAH, PAICS, PAK4, PALLD, PALM2AKAP2, PALM3, PALMD, PALS1, PANK2, PAOX, PAPLN, PAPOLA, PAPSS2, PARD3, PARD3B, PARG, PARK7, PARN, PARP1, PARP10, PARP11, PARP12, PARP14,
PARP15, PARP4, PARS2, PARVA, PATJ, PATL1, PAWR, PAXBP1, PAXX, PBLD, PBRM1, PBX2, PBXIP1, PCBD1, PCBP1, PCBP2, PCCA, PCCB, PCDH1, PCDH12, PCDHB11, PCDHB16, PCDHGC3, PCF11, PCGF6,
PCIF1, PCK1, PCK2, PCM1, PCMT1, PCNA, PCNT, PCTP, PCYOX1, PCYT1A, PCYT2, PDAP1, PDCD4, PDCD5, PDCD6, PDCD6IP, PDE3A, PDE3B, PDE4DIP, PDE8A, PDHA1, PDHB, PDHX, PDIA3, PDIA4,
PDIA5, PDIA6, PDK2, PDK3, PDLIM1, PDLIM2, PDLIM3, PDLIM4, PDLIM5, PDLIM7, PDPK1, PDS5A, PDS5B, PDXDC1, PDXK, PDZK1, PDZRN4, PEA15, PEAK1, PEBP1, PECAM1, PECR, PEG3, PELO, PELP1,
PEMT, PEPD, PEX11A, PEX11B, PEX13, PEX14, PEX19, PEX2, PEX3, PEX5, PEX5L, PFAS, PFDN2, PFKFB1, PFKFB2, PFKL, PFN1, PGAM4, PGAP1, PGBD1, PGC, PGGHG, PGK1, PGLS, PGLYRP2,
PGM1, PGM2, PGM2L1, PGM3, PGM5, PGRMC1, PGRMC2, PHACTR2, PHACTR4, PHAX, PHB1, PHB2, PHC3, PHF1, PHF10, PHF12, PHF14, PHF2, PHF20L1, PHF23, PHF3, PHGDH, PHIP, PHKA2, PHKB,
PHKG2, PHLDB1, PHLDB2, PHRF1, PHYH, PHYHD1, PHYHIPL, PHYKPL, PI4K2A, PI4K2B, PI4KA, PI4KB, PIAS1, PIBF1, PICALM, PID1, PIEZO1, PIGK, PIGR, PIGT, PIK3AP1, PIK3C2A, PIK3C2G, PILRA, PIM3,
PINX1, PIP4P2, PIPOX, PITHD1, PITPNC1, PITPNM1, PITPNM2, PITPNM3, PITRM1, PJA2, PKLR, PKM, PKN1, PKN2, PKNOX1, PKP2, PKP4, PLA2G15, PLA2G2A, PLA2G4C, PLAAT3, PLBD1, PLBD2, PLCB2, PLCB3,
PLCD1, PLCL2, PLD3, PLEC, PLEKHA4, PLEKHA5, PLEKHA7, PLEKHF2, PLEKHG3, PLEKHO1, PLEKHO2, PLG, PLGLB1, PLGLB2, PLIN1, PLIN2, PLIN3, PLIN4, PLIN5, PLN, PLOD1, PLOD2, PLPBP, PLPP5, PLPP6,
PLPPR3, PLS1, PLS3, PLSCR1, PLTP, PLXDC2, PLXNA2, PLXNB1, PLXNB2, PLXND1, PM20D1, PML, PMM1, PMM2, PMP22, PMPCB, PMVK, PNCK, PNKD, PNKP, PNLIPRP1, PNN, PNPLA2, PNPLA6, PNPLA7,
PNPO, PODN, PODXL, POF1B, POFUT1, POFUT4, POGLUT3, POGZ, POLDIP2, POLDIP3, POLE4, POLM, POLR1A, POLR1G, POLR2A, POLR2B, POLR2C, POLR2F, POLR3E, POLRMT, POMGNT1, POMT1, PON1, PON2, PON3,
POSTN, POU2F1, POU3F2, POU5F1B, PPA1, PPA2, PPARA, PPARGC1A, PPBP, PPCS, PPFIA1, PPFIBP1, PPFIBP2, PPHLN1, PPIA, PPIB, PPID, PPIE, PPIG, PPIH, PPIL3, PPIL4, PPIP5K1, PPIP5K2, PPL,
PPM1A, PPM1B, PPM1G, PPME1, PPP1CA, PPP1CC, PPP1R10, PPP1R12A, PPP1R12C, PPP1R13B, PPP1R13L, PPP1R14A, PPP1R15B, PPP1R18, PPP1R1A, PPP1R3B, PPP1R3E, PPP1R3G, PPP1R7, PPP1R9B, PPP2CA, PPP2CB, PPP2R1A, PPP2R1B, PPP2R2A,
PPP2R5A, PPP4R3A, PPP6C, PPP6R1, PPP6R2, PPP6R3, PPT1, PPY, PQBP1, PRAG1, PRAP1, PRCC, PRCP, PRDM2, PRDX1, PRDX2, PRDX3, PRDX4, PRDX5, PREB, PRELP, PREX1, PRICKLE1, PRKAA1, PRKAB1,
PRKAB2, PRKACB, PRKAG1, PRKAG2, PRKAR1A, PRKAR1B, PRKAR2A, PRKAR2B, PRKCA, PRKCB, PRKCD, PRKCH, PRKCI, PRKCQ, PRKCSH, PRKCZ, PRKD2, PRKDC, PRKG2, PRNP, PROC, PROS1, PROX1, PROZ, PRP4K,
PRPF3, PRPF31, PRPF38A, PRPF39, PRPF40A, PRPF40B, PRPF6, PRPF8, PRPH2, PRPSAP1, PRPSAP2, PRR12, PRR14, PRR5, PRRC1, PRRC2A, PRRC2B, PRRC2C, PRRG4, PRSS36, PRUNE2, PRXL2A, PSD3, PSD4, PSEN2,
PSG11, PSG6, PSG7, PSIP1, PSMA1, PSMA2, PSMA3, PSMA4, PSMA5, PSMA6, PSMA7, PSMB10, PSMB3, PSMB4, PSMB5, PSMB7, PSMB8, PSMC1, PSMC2, PSMC3, PSMC4, PSMC5, PSMC6, PSMD1, PSMD10,
PSMD11, PSMD12, PSMD13, PSMD14, PSMD2, PSMD3, PSMD4, PSMD5, PSMD6, PSMD7, PSMD9, PSME1, PSME2, PSMF1, PSPC1, PTBP1, PTCD3, PTDSS2, PTEN, PTER, PTGDS, PTGES2, PTGES3, PTGFR, PTGFRN,
PTGR1, PTGR2, PTH1R, PTHLH, PTK7, PTMA, PTMS, PTP4A1, PTPN11, PTPN12, PTPN18, PTPN2, PTPN21, PTPN23, PTPN3, PTPRA, PTPRC, PTPRCAP, PTPRF, PTPRJ, PTPRK, PTPRS, PTPRZ1, PTRHD1, PTS,
PUF60, PUM1, PUM2, PURA, PURB, PUS1, PVR, PWP1, PWWP2A, PXDN, PXMP4, PYCARD, PYGB, PYGL, PYGO2, PYM1, PYURF, PZP, QARS1, QDPR, QKI, QPRT, QRICH1, QSER1, QSOX2,
R3HDM2, RAB11FIP1, RAB11FIP5, RAB14, RAB17, RAB3GAP1, RAB3IL1, RAB3IP, RAB6A, RAB7A, RAB8A, RAB9A, RABEP1, RABEP2, RABGEF1, RABL3, RABL6, RACK1, RAD17, RAD21, RAD23A, RAD23B, RAD50, RAD9A, RAI14,
RALGAPA1, RALGAPA2, RALGAPB, RALGPS2, RALY, RAN, RANBP1, RANBP10, RANBP2, RANBP3, RAP1GAP, RAP1GAP2, RAPGEF1, RAPGEF2, RAPH1, RARB, RARS1, RASA3, RASA4, RASAL2, RASAL3, RASD1, RASIP1, RAVER1, RB1,
RB1CC1, RBBP4, RBBP6, RBBP7, RBBP9, RBFOX2, RBL2, RBM10, RBM12B, RBM14-RBM4, RBM15, RBM15B, RBM17, RBM25, RBM26, RBM27, RBM3, RBM33, RBM39, RBM5, RBM6, RBM7, RBM8A, RBMX2, RBMXL1,
RBP1, RBP4, RBP5, RBSN, RC3H1, RCAN2, RCC1, RCN1, RCN3, RCSD1, RDH11, RDH13, RDH16, RDX, RECQL, RECQL5, REEP1, REEP4, REEP5, REEP6, REG3A, RELCH, RELN, REPS1, REPS2,
RER1, RERE, RESF1, RETREG2, RETREG3, REXO2, REXO4, RFC2, RFC5, RFFL, RFLNB, RFTN1, RFX1, RFX7, RGL2, RGL3, RGN, RGS10, RGS18, RGS19, RGS3, RGS5, RHAG, RHBDF2, RHBG,
RHOT1, RHPN2, RIC1, RIC8A, RICTOR, RIDA, RILPL1, RIN2, RING1, RINT1, RIPK1, RIPK2, RIPOR1, RMDN2, RMDN3, RMND1, RNASE2, RNASE3, RNASEH1, RNF10, RNF11, RNF113A, RNF121, RNF122, RNF130,
RNF139, RNF141, RNF167, RNF169, RNF19A, RNF20, RNF213, RNF31, RNF40, RNF5, RNPC3, RNPEP, ROBO4, ROCK1, ROCK2, RPA3, RPAP1, RPAP3, RPL10A, RPL11, RPL12, RPL15, RPL18, RPL19, RPL22,
RPL22L1, RPL23, RPL23A, RPL27, RPL29, RPL3, RPL30, RPL31, RPL34, RPL35, RPL4, RPL5, RPL6, RPL7, RPL7A, RPL8, RPL9, RPLP2, RPN1, RPN2, RPP14, RPP30, RPRD1A, RPRD1B, RPRD2,
RPS11, RPS12, RPS13, RPS14, RPS15, RPS16, RPS17, RPS18, RPS2, RPS20, RPS21, RPS26, RPS27, RPS27L, RPS28, RPS3, RPS3A, RPS4X, RPS5, RPS6, RPS6KA1, RPS6KA3, RPS6KA4, RPS6KC1, RPS7,
RPS8, RPS9, RPSA, RPTOR, RRAGC, RRAS, RRAS2, RRBP1, RREB1, RRP1B, RRP7A, RRP8, RSF1, RSL1D1, RSL24D1, RSPRY1, RTCB, RTKN, RTN1, RTN4, RTRAF, RUFY1, RUNX1, RUVBL1, RUVBL2,
RWDD1, RXRA, RXRB, RYR1, S100A10, S100A11, S100A12, S100A4, S100A6, S100A8, S100A9, SAA2, SAA4, SAAL1, SACK1G, SACK1H, SAE1, SAFB, SAFB2, SALL1, SALL2, SAMD1, SAMD4B, SAMHD1, SAMM50,
SAP130, SAP30, SAP30BP, SAP30L, SAR1A, SAR1B, SARDH, SARNP, SARS1, SART1, SASH1, SAT2, SAXO6, SBDS, SBF1, SBF2, SBSN, SC5D, SCAF1, SCAF11, SCAF4, SCAF8, SCAMP2, SCAMP3, SCAP,
SCARB1, SCARB2, SCARF1, SCARF2, SCCPDH, SCD, SCFD1, SCGB1D1, SCLY, SCML1, SCML2, SCML4, SCN7A, SCO2, SCPEP1, SCRIB, SCRN2, SCYL1, SCYL3, SDAD1, SDC1, SDC2, SDC4, SDCBP, SDE2,
SDF4, SDHA, SDHAF3, SDHB, SDHC, SDHD, SDR9C7, SDSL, SEC11A, SEC13, SEC14L1, SEC14L2, SEC14L3, SEC14L4, SEC16A, SEC16B, SEC22B, SEC23A, SEC23B, SEC23IP, SEC24A, SEC24B, SEC24C, SEC24D, SEC31A,
SEC61B, SEC62, SEC63, SECTM1, SEH1L, SEL1L, SELENBP1, SELENOH, SELENON, SELENOO, SELENOP, SELENOT, SEM1, SEMA4C, SENP1, SENP2, SENP6, SENP7, SEPHS1, SEPHS2, SEPSECS, SEPTIN1, SEPTIN2, SEPTIN4, SEPTIN6,
SEPTIN7, SEPTIN8, SEPTIN9, SERBP1, SERINC1, SERPINA1, SERPINA10, SERPINA3, SERPINA5, SERPINA6, SERPINA7, SERPINB3, SERPINB6, SERPINB9, SERPINC1, SERPIND1, SERPINF1, SERPINF2, SERPING1, SERPINH1, SESN2, SET, SETD1A, SETD1B, SETD2,
SETD7, SETDB1, SETX, SF1, SF3A1, SF3A3, SF3B1, SF3B2, SF3B3, SFPQ, SFSWAP, SFTPA2, SFXN1, SFXN5, SGCB, SGCD, SGCE, SGPP1, SGPP2, SGSH, SGTA, SH2B1, SH2D4A, SH3BGRL3, SH3BP1,
SH3BP2, SH3BP4, SH3BP5L, SH3D19, SH3GL1, SH3KBP1, SH3PXD2A, SH3RF1, SHANK3, SHB, SHBG, SHC1, SHFL, SHMT1, SHMT2, SHPK, SHROOM1, SHROOM2, SHROOM3, SHTN1, SIAE, SIGIRR, SIGLEC10, SIGLEC15, SIGLEC7,
SIGMAR1, SIK2, SIK3, SIL1, SIN3A, SIPA1, SIPA1L1, SIPA1L2, SIPA1L3, SIRPA, SIRT1, SIRT2, SIRT3, SIRT5, SIRT6, SIRT7, SIVA1, SKAP2, SKIC2, SKIC3, SKIC8, SKP1, SLAIN2, SLC10A1, SLC10A5,
SLC11A2, SLC12A4, SLC12A7, SLC13A5, SLC16A1, SLC16A10, SLC16A7, SLC17A1, SLC17A2, SLC19A1, SLC19A3, SLC20A2, SLC22A1, SLC22A11, SLC22A7, SLC22A9, SLC25A1, SLC25A11, SLC25A13, SLC25A15, SLC25A17, SLC25A18, SLC25A19, SLC25A20, SLC25A21,
SLC25A22, SLC25A3, SLC25A31, SLC25A39, SLC25A4, SLC25A46, SLC25A47, SLC25A5, SLC25A6, SLC26A1, SLC27A2, SLC27A3, SLC27A5, SLC27A6, SLC28A1, SLC29A2, SLC2A1, SLC2A10, SLC2A13, SLC2A2, SLC2A4RG, SLC2A9, SLC30A9, SLC31A1, SLC35A1,
SLC35A5, SLC35B3, SLC35B4, SLC35D1, SLC35D4, SLC37A4, SLC38A1, SLC38A10, SLC38A3, SLC38A4, SLC39A14, SLC39A7, SLC3A2, SLC43A1, SLC44A1, SLC44A2, SLC46A1, SLC48A1, SLC4A1, SLC4A1AP, SLC4A2, SLC4A4, SLC4A7, SLC51A, SLC51B,
SLC5A9, SLC66A2, SLC6A13, SLC6A4, SLC71A2, SLC7A1, SLC7A2, SLC7A5, SLC7A6OS, SLC9A1, SLC9A7, SLC9A9, SLC9B2, SLCO1A2, SLCO1B1, SLCO1B3, SLCO2B1, SLIRP, SLK, SLPI, SLTM, SLU7, SLX4, SMAD4, SMAP2,
SMARCA1, SMARCA2, SMARCA4, SMARCA5, SMARCAD1, SMARCAL1, SMARCC1, SMARCC2, SMARCD2, SMC1A, SMC3, SMC5, SMG1, SMG5, SMG8, SMG9, SMIM1, SMIM44, SMN1, SMN2, SMPD3, SMPDL3A, SMUG1, SNAP23, SNAP29,
SND1, SNIP1, SNRK, SNRNP200, SNRNP70, SNRPA, SNRPA1, SNRPC, SNRPE, SNRPF, SNTA1, SNTB1, SNTB2, SNU13, SNW1, SNX1, SNX14, SNX15, SNX16, SNX17, SNX18, SNX2, SNX27, SNX3, SNX30,
SNX5, SNX6, SNX9, SOAT1, SOAT2, SOD1, SOD2, SOD3, SON, SORBS1, SORBS2, SORBS3, SORD, SORL1, SOS1, SOX5, SOX6, SP100, SP3, SP8, SPAG1, SPAG9, SPAST, SPATS2, SPATS2L,
SPCS2, SPCS3, SPECC1, SPECC1L, SPG11, SPG21, SPHK2, SPI1, SPNS1, SPPL3, SPRED3, SPRYD4, SPTA1, SPTAN1, SPTB, SPTBN1, SPTBN2, SQLE, SQOR, SQSTM1, SRC, SRCIN1, SREBF1, SRF, SRFBP1,
SRGAP2, SRI, SRP14, SRP19, SRP54, SRP68, SRP72, SRP9, SRPK1, SRPK2, SRPRA, SRPRB, SRPX, SRRM1, SRRM2, SRRT, SRSF1, SRSF10, SRSF11, SRSF2, SRSF4, SRSF5, SRSF6, SRSF9, SRXN1,
SSB, SSBP1, SSBP3, SSH1, SSH2, SSH3, SSR1, SSR2, SSR3, SSR4, SSRP1, SST, SSUH2, ST13, ST20-MTHFS, ST3GAL2, ST3GAL6, ST6GAL1, STAB1, STAB2, STAG2, STAM, STAM2, STAMBP, STARD10,
STARD3NL, STARD4, STARD5, STAT1, STAT2, STAT3, STBD1, STEAP3, STEAP4, STIM1, STIM2, STING1, STIP1, STK10, STK11, STK11IP, STK17A, STK17B, STK26, STK4, STMN1, STMN2, STOM, STOML2, STRIP1,
STRN, STRN3, STS, STT3A, STT3B, STUB1, STX10, STX17, STX18, STX4, STX5, STX7, STXBP3, STXBP5, SUB1, SUCLA2, SUCLG1, SUCLG2, SUDS3, SUGP1, SUGP2, SUGT1, SULF1, SULF2, SULT1A1,
SULT1A2, SULT1A3, SULT1A4, SULT1B1, SULT1E1, SULT2A1, SUMF1, SUMF2, SUMO1, SUN1, SUN2, SUOX, SUPT5H, SUPT6H, SUPT7L, SURF2, SUSD2, SVIL, SYAP1, SYBU, SYCP2, SYDE1, SYMPK, SYNCRIP, SYNE1,
SYNE2, SYNJ1, SYNJ2, SYNM, SYNPO, SYNPO2, SYNRG, SYPL1, SYT12, SYTL4, SYVN1, SZT2, TAB1, TAB2, TAB3, TACC1, TACC2, TACO1, TACR1, TADA2B, TADA3, TAF1, TAF10, TAF12, TAF15,
TAF3, TAF6, TAF7, TAGAP, TAGLN, TAGLN2, TALDO1, TANK, TAOK1, TAOK2, TAOK3, TAPBP, TAPT1, TARBP2, TARDBP, TARS2, TASOR, TASOR2, TATDN1, TATDN3, TAX1BP1, TBC1D1, TBC1D10A, TBC1D10B, TBC1D14,
TBC1D15, TBC1D17, TBC1D22A, TBC1D22B, TBC1D23, TBC1D24, TBC1D25, TBC1D2B, TBC1D4, TBC1D5, TBC1D9B, TBKBP1, TBL1XR1, TBL2, TBX2, TBX3, TBXA2R, TBXAS1, TCAF1, TCEA1, TCEA2, TCEA3, TCEAL4, TCEAL8, TCF12,
TCF25, TCF7, TCF7L2, TCOF1, TCP1, TDO2, TDRKH, TEC, TEK, TERF1, TERF2, TERF2IP, TESK2, TESPA1, TEX2, TEX264, TF, TFAP2C, TFCP2, TFE3, TFG, TFIP11, TFPT, TFR2, TFRC,
TGFB1I1, TGFBI, TGFBR2, TGIF1, TGM2, TGOLN2, THAP7, THBS1, THBS3, THEM6, THNSL1, THOC2, THOC5, THOP1, THPO, THRAP3, THUMPD1, THUMPD3, THY1, THYN1, TIMM10, TIMM13, TIMM8A, TIMMDC1, TINAGL1,
TJAP1, TJP1, TJP2, TJP3, TK2, TKFC, TKT, TLE3, TLE4, TLK2, TLN1, TLN2, TLR1, TLR3, TLR8, TM4SF4, TM4SF5, TM9SF3, TMC8, TMCC1, TMED1, TMED10, TMED2, TMED4, TMED5,
TMED6, TMED9, TMEM106B, TMEM11, TMEM115, TMEM119, TMEM120A, TMEM131, TMEM14B, TMEM176B, TMEM182, TMEM192, TMEM205, TMEM230, TMEM245, TMEM248, TMEM259, TMEM43, TMEM62, TMEM63A, TMEM63B, TMEM87A, TMEM87B, TMEM94, TMF1,
TMOD3, TMPO, TMPRSS2, TMPRSS4, TMPRSS9, TMT1A, TMT1B, TMX1, TMX2, TMX3, TMX4, TNFAIP3, TNFAIP8L2-SCNM1, TNFRSF10B, TNFRSF10C, TNFRSF14, TNFSF14, TNIK, TNIP1, TNIP2, TNK1, TNKS2, TNNC1, TNNC2, TNNT3,
TNPO1, TNPO3, TNRC18, TNRC6B, TNRC6C, TNS1, TNS2, TNS3, TNXB, TOE1, TOM1, TOM1L1, TOM1L2, TOMM20, TOMM22, TOMM34, TOMM40, TOMM70, TOP1, TOP2B, TOPORS, TOR1AIP1, TOR1AIP2, TOR1B, TOX4,
TP53BP1, TP53I11, TP53INP2, TPBG, TPCN1, TPD52, TPD52L1, TPD52L2, TPGS2, TPI1, TPK1, TPM1, TPM2, TPM3, TPM4, TPMT, TPP2, TPPP, TPR, TPSAB1, TPT1, TPX2, TRAF3IP2, TRAFD1, TRAK2,
TRAP1, TRAPPC10, TRAPPC12, TRAPPC14, TRAPPC3, TRAPPC8, TREX1, TRIAP1, TRIB3, TRIM10, TRIM11, TRIM2, TRIM24, TRIM25, TRIM28, TRIM33, TRIM35, TRIM38, TRIM41, TRIM47, TRIM5, TRIM56, TRIM65, TRIOBP, TRIP10,
TRIP12, TRIP6, TRIQK, TRMT10C, TRMT11, TRMT1L, TRPM7, TRPV2, TRRAP, TSC1, TSC2, TSC22D2, TSC22D4, TSFM, TSLIG3A, TSPAN4, TSPAN8, TSSC4, TSTD1, TTC1, TTC28, TTC36, TTC38, TTC7A, TTC7B,
TTF1, TTF2, TTPA, TTPAL, TTR, TTYH3, TUBA1C, TUBA4A, TUBB, TUFM, TUSC2, TUT7, TWF1, TXLNA, TXLNG, TXN2, TXNDC12, TXNDC15, TXNDC5, TXNL1, TXNL4A, TXNRD2, TYR, TYRP1, U2AF2,
U2SURP, UAP1, UBA1, UBA2, UBA6, UBA7, UBAP1, UBAP2L, UBASH3B, UBB, UBC, UBE2E2, UBE2E3, UBE2I, UBE2J1, UBE2L6, UBE2O, UBE4B, UBIAD1, UBL5, UBL7, UBN1, UBN2, UBP1, UBQLN4,
UBR1, UBR4, UBR5, UBR7, UBXN1, UBXN2A, UBXN2B, UBXN4, UBXN6, UCHL3, UCHL5, UCK1, UFL1, UGDH, UGGT1, UGP2, UGT1A1, UGT1A3, UGT1A4, UGT1A6, UGT1A8, UGT1A9, UGT2A3, UGT2B10, UGT2B15,
UGT2B17, UGT2B4, UGT2B7, UMPS, UNC119B, UNC13B, UNC13D, UNC45A, UNC93A, UNK, UNKL, UPB1, UPF1, UQCR10, UQCRB, UQCRC1, UQCRC2, UQCRQ, URI1, UROC1, UROS, USF2, USO1, USP11, USP14,
USP15, USP20, USP21, USP24, USP28, USP32, USP33, USP34, USP39, USP40, USP42, USP47, USP5, USP6NL, USP7, USP8, USP9X, UTP14A, UTP18, UTRN, UVRAG, UVSSA, UXT, VAC14, VAMP3,
VAMP4, VAMP7, VAPA, VAPB, VARS1, VASN, VASP, VAT1, VAV2, VBP1, VCAN, VCL, VCP, VCPIP1, VDAC1, VDAC2, VIL1, VIM, VIPAS39, VIPR1, VIRMA, VNN1, VPS13A, VPS13C, VPS13D,
VPS16, VPS26A, VPS26B, VPS29, VPS35, VPS37A, VPS45, VPS4B, VPS50, VPS52, VPS53, VPS72, VRK1, VRK2, VRK3, VSIG2, VSIR, VTI1B, VTN, VWA8, VWF, WAC, WAPL, WAS, WASF2,
WASHC2A, WASHC2C, WASHC3, WBP11, WBP4, WDFY3, WDHD1, WDR1, WDR11, WDR20, WDR24, WDR26, WDR33, WDR44, WDR45B, WDR46, WDR48, WDR59, WDR7, WDR74, WDR77, WDR81, WDR83OS, WIPF1, WNK1,
WNK3, WRAP53, WRNIP1, WWC1, WWC3, WWOX, WWTR1, XAB2, XDH, XIRP1, XPC, XPNPEP1, XPO1, XPO7, XRCC1, XRCC4, XRCC5, XRCC6, XRN1, XRN2, XYLB, YAE1, YAP1, YARS1, YBX1,
YEATS2, YIPF5, YJU2, YLPM1, YRDC, YTHDC1, YWHAB, YWHAE, YWHAG, YWHAH, YWHAQ, YWHAZ, YY1, ZBED1, ZBTB1, ZBTB2, ZBTB20, ZBTB21, ZBTB3, ZBTB44, ZBTB48, ZBTB7A, ZBTB7B, ZC3H11A, ZC3H13,
ZC3H14, ZC3H15, ZC3H18, ZC3H4, ZC3H7A, ZC3H7B, ZC3HAV1, ZC3HC1, ZCCHC3, ZCCHC8, ZDHHC20, ZDHHC5, ZEB2, ZFAND6, ZFC3H1, ZFHX3, ZFHX4, ZFP36, ZFP36L1, ZFP36L2, ZFPM1, ZFYVE16, ZFYVE19, ZFYVE26, ZFYVE9,
ZHX1, ZHX2, ZHX3, ZIC1, ZKSCAN1, ZMAT2, ZMYM3, ZMYND8, ZNF106, ZNF112, ZNF148, ZNF160, ZNF17, ZNF185, ZNF200, ZNF22, ZNF235, ZNF24, ZNF280D, ZNF281, ZNF318, ZNF326, ZNF335, ZNF358, ZNF362,
ZNF385A, ZNF385B, ZNF395, ZNF407, ZNF444, ZNF446, ZNF462, ZNF483, ZNF567, ZNF569, ZNF583, ZNF592, ZNF598, ZNF608, ZNF609, ZNF621, ZNF623, ZNF628, ZNF629, ZNF638, ZNF652, ZNF669, ZNF687, ZNF740, ZNF761,
ZNF777, ZNF800, ZNF827, ZNF829, ZNF830, ZNHIT6, ZNRF2, ZRANB2, ZSCAN29, ZSWIM8, ZXDC, ZYX, ZZEF1

Gene list: LIVER
